Organism: Saccharomyces cerevisiae S288C
Source: Saccharomyces Genome Database phenotype annotations

Genes whose perturbation gives this phenotype (9):
- ACS2 (acetate--CoA ligase ACS2): null, classical genetics, nonfermentable carbon source (acetate, ethanol, or glycerol) PMID:22876324
- ATP6 (F1F0 ATP synthase subunit a): reduction of function, classical genetics PMID:24316278
- COX5B (cytochrome c oxidase subunit Vb): null, classical genetics, standard (aerobic) growth conditions PMID:2824990
- GCN5 (histone acetyltransferase GCN5): null, classical genetics, nonfermentable carbon source, newly constructed null mutants grow similar to wt on 3% glycerol, while old null strains showed poor PMID:35626719
- RPL1B (60S ribosomal protein uL1 RPL1B): null, classical genetics, non-fermentable carbon source, null mutant grows on YGlyE and YNB 2% ethanol, and are thus grande (respiration competent) and not p PMID:39519106
- RPL2B (60S ribosomal protein uL2 RPL2B): null, classical genetics, non-fermentable carbon source, null mutant grows on YNB 2% ethanol, and are thus grande (respiration competent) and not petite, con PMID:39519106
- RPS11A (40S ribosomal protein uS17 RPS11A): null, classical genetics, non-fermentable carbon source, null mutant grows on YNB 2% ethanol, and are thus grande (respiration competent) and not petite, con PMID:39519106
- RPS26B (40S ribosomal protein eS26 RPS26B): null, classical genetics, non-fermentable carbon source, null mutant grows on YNB 2% ethanol, and are thus grande (respiration competent) and not petite, con PMID:39519106
- UBP8 (ubiquitin-specific protease UBP8): null, classical genetics, nonfermentable carbon source, newly constructed null mutants grow similar to wt on 3% glycerol, while old null strains showed poor PMID:35626719

Further genes annotated to more specific terms (5):
- SDH4 (succinate dehydrogenase membrane anchor subunit SDH4)
- AAC3 (ADP/ATP carrier protein AAC3)
- AAC1 (ADP/ATP carrier protein AAC1)
- COQ11 (ubiquinone biosynthesis protein COQ11)
- RSF1 (Rsf1p)

Phenotype: respiratory growth: normal
Growth while utilizing a nonfermentable carbon source.
Child terms with annotated genes: respiratory growth: normal (ethanol | glycerol) (1); respiratory growth: normal (ethanol) (2); respiratory growth: normal (glycerol) (2)
